Organism: Rattus norvegicus
Source: Gene Ontology annotations
Aspect: cellular component
Evidence codes: IBA biological aspect of ancestor; IEA electronic annotation; ISO sequence orthology; ISS sequence or structural similarity; TAS traceable author statement

Genes annotated directly (5):
- Mre11: part of, IEA; ISS; IBA; ISO
- Mrnip (MRN complex interacting protein): part of, ISO
- Nbn (nibrin): part of, IEA; ISS; IBA; ISO
- Rad50 (RAD50 double strand break repair protein): part of, TAS PMID:10908350; ISS; IBA; ISO
- Sp100 (SP100 nuclear body protein): part of, ISO

Shown not to apply (1):
- Rad50 : part of, ISO

GO term: Mre11 complex
Trimeric protein complex that possesses endonuclease activity; involved in meiotic recombination, DNA repair and checkpoint signaling. In Saccharomyces cerevisiae, the complex comprises Mre11p, Rad50p, and Xrs2p; complexes identified in other species generally contain proteins orthologous to the Saccharomyces cerevisiae proteins.
Identifier: GO:0030870
Synonyms: MRN complex; MRX complex; Rad50 complex; RAD50-MRE11-NBN complex; Rad50-Rad32-Nbs1 complex; RMX complex
Parent terms: is a nuclear protein-containing complex
